Organism: Bos taurus
Source: Gene Ontology annotations
Aspect: molecular function
Evidence codes: IBA biological aspect of ancestor; IEA electronic annotation; ISS sequence or structural similarity

Genes annotated directly (5):
- ECHDC2: enables, IBA; IEA
- ECHS1: enables, IEA; ISS
- EHHADH: enables, IEA
- HADHA (hydroxyacyl-CoA dehydrogenase trifunctional multienzyme complex subunit alpha): enables, IEA
- HSD17B4 (hydroxysteroid 17-beta dehydrogenase 4): enables, IEA

Further genes annotated to more specific terms (5):
HACD2, HACD3, HTD2, HACD4, HACD1

GO term: enoyl-CoA hydratase activity
Catalysis of the reaction: a 3-hydroxy-fatty acyl-CoA = a enoyl-CoA + H2O. This reaction usually occurs in the reverse direction, leading to the reduction of the double bound of enoyl-CoA in position 2 or 3. Specific reactions catalyzed include: a 4-saturated-(3S)-3-hydroxyacyl-CoA = a (3E)-enoyl-CoA + H2O and a (3S)-3-hydroxyacyl-CoA = a (2E)-enoyl-CoA + H2O.
Identifier: GO:0004300
Synonyms: 3-hydroxy-fatty acyl-CoA dehydratase; 3-hydroxyacyl-CoA dehydratase; short-chain enoyl-CoA hydratase activity
Parent terms: is a hydro-lyase activity
Child terms with annotated genes: 3-hydroxyacyl-CoA dehydratase activity (8); 3-hydroxypropionyl-CoA dehydratase activity (1)
